Disease: Hepatitis B
Species: Homo sapiens
Database: Comparative Toxicogenomics Database
Identifier: MESH:D006509

Marker or mechanism genes (29):
- MIR28 (microRNA 28): PMID 28545106
- MIR192 (microRNA 192): PMID 28545106
- MIR365A (microRNA 365a): PMID 28545106
- MIR190A (microRNA 190a): PMID 28545106
- MIR204 (microRNA 204): PMID 28545106
- MIR100 (microRNA 100): PMID 28545106
- MIRLET7C (microRNA let-7c): PMID 28545106
- MIR194-2 (microRNA 194-2): PMID 28545106
- IFNGR1 (interferon gamma receptor 1): OMIM 610424
- MIR1468 (microRNA 1468): PMID 28545106
- MIR122 (microRNA 122): PMID 28545106
- MIR455 (microRNA 455): PMID 28545106
- MIR193B (microRNA 193b): PMID 28545106
- LOXL2 (lysyl oxidase like 2): PMID 16023247
- MIR6881 (microRNA 6881): PMID 28545106
- MIR99A (microRNA 99a): PMID 28545106
- CYP2A6 (cytochrome P450 family 2 subfamily A member 6): PMID 8864187
- STAT4 (signal transducer and activator of transcription 4): PMID 27444301
- MIR365B (microRNA 365b): PMID 28545106
- MIR378A (microRNA 378a): PMID 28545106
- IL10RB (interleukin 10 receptor subunit beta): OMIM 610424
- MIR125B2 (microRNA 125b-2): PMID 28545106
- IFNAR2 (interferon alpha and beta receptor subunit 2): OMIM 610424
- MIR148A (microRNA 148a): PMID 28545106
- LOX (lysyl oxidase): PMID 16023247
- MIR885 (microRNA 885): PMID 28545106
- MIR378I (microRNA 378i): PMID 28545106
- SLC10A1 (solute carrier family 10 member 1): PMID 25550158
- HP (haptoglobin): PMID 16597321

Therapeutic target genes (4):
- IFNB1 (interferon beta 1): PMID 15994231
- IFNA2 (interferon alpha 2): PMID 10836394, 11112032, 9339942
- IFNG (interferon gamma): PMID 15994231, 20610715
- IFNA1 (interferon alpha 1): PMID 15504288
